graft
Homo sapiens, Harmonizome dataset GeneRIF Biological Term Annotations

Set type: biological term
Association: gene-biological term associations from literature-supported statements describing functions of genes
Measurement: association by literature curation

Genes (228):
ABCB1, ABCC2, ACE, ACY1, ADIPOQ, AGT, AGTR1, ALB, AMPD1, ANGPT2, APOE, BACH2, BCL2, BCL2L1, BIRC5, BMP2, BMP7, BTLA, C4A, C4B, C5, CALCA, CAT, CCL2, CCL3,
CCN2, CCN4, CCR2, CCR5, CCR9, CD14, CD28, CD34, CD4, CD40LG, CD46, CD55, CD63, CD68, CD69, CD80, CD86, CD8A, CDKN1B, CFLAR, CHI3L1, CLU, CREB1, CRP, CST3,
CTLA4, CX3CR1, CXCL10, CXCL12, CXCL9, CXCR3, CYP2C19, CYP3A4, CYP3A5, DOCK8, DPP4, DUSP2, EDN1, EPO, F2, F2RL2, F5, FABP1, FAS, FASLG, FCGR2A, FCGR3A, FCN2, FCN3, FGB,
FGF2, FGF23, FHL5, FLT1, FOXP3, GAD2, GJA1, GNAS, GNB3, GPX1, GSTA1, GSTM1, GSTO2, GSTP1, GSTT1, GZMB, HAVCR1, HAVCR2, HBA1, HGF, HLA-A, HLA-C, HLA-DPB1, HLA-DRA, HLA-DRB1,
HLA-E, HLA-G, HMGB1, HMOX1, HP, HPX, HRH2, HSPA1A, ICAM1, IDO1, IFNG, IFNL3, IGF1, IKBKB, IL10, IL11, IL12B, IL16, IL17A, IL17F, IL18, IL1A, IL1RN, IL2, IL23R,
IL2RA, IL4, IL5, IL6, IL7R, INHBA, ITGAE, ITGAV, ITGB3, KIR2DL2, KIR2DS2, KIR2DS4, KIR2DS5, KITLG, KLRC1, LCN2, LEP, MADCAM1, MAPK1, MAPK14, MAPKAPK3, MBL2, MCM2, MICA, MIF,
MIR145, MMP2, MMP9, MS4A1, MTHFR, MTR, NEWENTRY, NFKB1, NOD2, NOS1AP, NOS3, NR1I2, OPRM1, PARP1, PDCD1, PDCD1LG2, PF4, PI3, PIBF1, PLAU, PNPLA3, POMC, PPARGC1A, PPP1R12A, PRF1,
PRKCZ, PTEN, PTGER4, PTGES2, PTGS2, PTPN13, PTPN22, PTPRC, PTPRN, PTX3, RBP1, RETN, RIGI, RNF41, S100B, S1PR5, SCGB1A1, SDC1, SERPINE1, SERPING1, SFTPA1, SGK1, SLC2A3, SLC30A8, SMARCAL1,
SOD1, SOD2, TBX21, TFPI, TGFA, TGFB1, TIMP1, TLR4, TNF, TNFAIP3, TNFRSF11B, TNFRSF14, TNFRSF1A, TNFRSF25, TNFRSF8, TNFSF10, TNFSF13B, TNNT2, TYMP, UGT2B17, UGT2B7, VASP, VCAM1, VDR, VEGFA,
VWF, WT1, XDH
